# beta-alanine biosynthetic process

Organism: Drosophila melanogaster
Source: Gene Ontology annotations
Aspect: biological process
Evidence codes: IBA biological aspect of ancestor; IEA electronic annotation; IGI genetic interaction; IMP mutant phenotype; TAS traceable author statement

The chemical reactions and pathways resulting in the formation of beta-alanine (3-aminopropanoic acid), an achiral amino acid and an isomer of alanine. It occurs free (e.g. in brain) and in combination (e.g. in pantothenate) but it is not a constituent of proteins.

Genes annotated directly (4):
- b (black): involved in, TAS PMID:12957543; IMP PMID:15878647; IMP PMID:4623462
- su(r) (suppressor of rudimentary): involved in, IGI with r PMID:16361227; IEA
- pyd3 (pyd3): involved in, IMP PMID:28562601; IBA
- CRMP (Collapsin Response Mediator Protein): involved in, IGI with r PMID:16361227

Identifier: GO:0019483
Synonyms: beta-alanine anabolism; beta-alanine biosynthesis; beta-alanine formation; beta-alanine synthesis
Parent terms: is a amino acid biosynthetic process; is a non-proteinogenic amino acid biosynthetic process
